Organism: Homo sapiens
Source: ChEA3 tissue library, muscle
Content: genes co-expressed with the factor in samples of this tissue

Co-expressed genes (300):
AGO3, ZBTB37, ZNF791, LRIG2, SHPRH, MDM4, HOOK3, FBXL20, RP11-9J18.1, ZNF814, ZFP14, ZNF546, SLC60A2, AP3B2, BAZ2B, ZBTB25, ZNF280D, ZNF506, KANSL1L, ZNF44, ZNF557, WDR7, PHC3, GABPB2, VPS13B,
HYCC2, INPP5B, NOL9, ZNF250, BRWD1, SMAD2, RP11-124L9.1, GPATCH2L, MBD5, LRCH3, TOR1AIP2, ZNF891, MYO9A, GPALPP1, SCAI, ZNF70, SLC25A16, RP11-1023L17.1, ZNF440, THADA, SNX29P2, ZNF383, PIAS2, AFG2A, ABCC9,
MLANA, ATAD2B, ZNF283, ZNF674, RP11-454F8.2, ZNF426, ZNF483, GDAP2, RP11-15J10.8, ICE2, ZNF445, RPS6KA5, TAF8, KIAA0825, ZNF347, FMO5, ZNF527, MGA, GAPVD1, LINS1, PLEKHM3, N4BP2L2, TPRXL, VPS13C, CENPC,
BIRC6, TET2, PIK3C3, ZNF549, INO80D, BCLAF3, INTS6, EPC1, RP11-386I23.1, RALGAPA1, DLEU1, RP11-124L9.2, AC000367.1, CPLANE1, ZNF429, ZNF568, HELZ, ANGEL2, ANKRD36, MIGA1, ZNF431, MAPKAPK5, ZNF543, EXOSC6, TIGD1,
HYKK, MPV17L, ZNF844, PEX26, CHD9, RP11-111M22.2, ZNF225, UBN2, TCF23, PCDHGA8, LCOR, ARL17B, ZC3H12D, ZNF234, ZBTB20, CCDC144BP, ZNF780A, NAIP, LRRC57, ASH1L, ZNF562, ZNF430, CATSPER2, KMT2C, XIAP,
CASP10, ZNF407, PDE12, ZNF26, ZNF548, NRDE2, ZNF573, SGK3, USP34, GPLD1, ZNF8, SSBP2, RICTOR, CFLAR, TMEM236, MKLN1, GK5, ZNF529, ANKRD36B, ANKLE1, USP37, AL354822.1, ARIH1, ZNF460, POU5F2,
TYW5, DPH6, CROCCP3, SLC35E3, PCDHGA6, NHLRC2, RP11-551L14.4, SYNE1, SPG11, ZNF141, MTPAP, ALPK1, ANKRD36C, NBEAL1, ERVW-1, SANBR, RP11-484L7.2, RP11-453N18.1, ZNF780B, CSPG4P12, ZNF37A, ATP6V0A2, MTO1, ATG2B, ZNF101,
ZNF587, XPNPEP3, ICA1L, ZNF782, ZNF776, ZNF493, ARHGEF12, GPR155, ZNF417, UBR5, ZNF793, HCAR1, ARID1B, CTD-2026D20.3, MCM9, TMC2, SLC1A6, ANKRD12, MED13, ZNF233, VCPIP1, CEP350, LNPEP, MON2, P2RX5-TAX1BP3,
RP11-226E21.4, TTC34, DDX50P1, HINFP, ZNF268, DMXL1, ZNF382, CARF, ELK4, RBM28, POC1B, SZT2, IHO1, PRDM5, MDN1, IKZF3, ANKAR, AKAP9, SSTR2, RP1-76C18.1, CATSPERG, C2orf92, MAP3K2, SLC52A1, BCAS3,
RNF125, ZNF808, ZNF713, PDE6A, ZNF774, VPS53, ANKRD44, CIITA, KLF8, ZNF7, ABRAXAS1, C2orf81, LAIR1, ZNF766, CTCFL, ZNF621, CRLF3, ZC3H6, ATM, MCF2L2, GPR37L1, RP11-568K15.1, ZNF100, ZNF660, THAP6,
RP11-176H8.1, TOGARAM1, NOPCHAP1, BLTP1, RAPGEF6, MYO15A, RP11-307A17.2, RP1L1, NCMAP, KCNB1, PKD1L2, NPAT, MRPL42, SMG1P5, TRIM13, ANGPT2, ACOT11, YIPF4, KANSL1, HERC2P9, VPS13D, TNRC6B, CCL22, SPIB, HELB,
ZNF490, PPP5D1P, VTI1A, ALG9, CRYBG3, ZNF236, IGSF6, SPN, AKR1B15, KIN, UGT1A1, ZNF451, ZNF121, SFXN2, C5AR2, RPAP2, SNX13, USP8, RP11-58E21.1, RC3H1, GOLGA2P5, ZBED6, CTD-2554C21.2, TUT4, TRIM73

Transcription factor: ZNF264 (zinc finger protein 264)
